Organism: Rattus norvegicus
Source: Gene Ontology annotations
Aspect: biological process
Evidence codes: ISO sequence orthology

Genes annotated directly (2):
- Myo7a (myosin VIIA): acts upstream of or within, ISO
- Rab27a (RAB27A, member RAS oncogene family): acts upstream of or within, ISO

Further genes annotated to more specific terms (18):
- Asip (agouti signaling protein)
- Rab11b (RAB11B, member RAS oncogene family)
- Vps33b (VPS33B, late endosome and lysosome associated)
- Rab1a (RAB1A, member RAS oncogene family)
- Vps33a (VPS33A core subunit of CORVET and HOPS complexes)
- Myo5a (myosin VA)
- Bloc1s3 (biogenesis of lysosomal organelles complex-1, subunit 3)
- Gpr143 (G protein-coupled receptor 143)
- Dctn2 (dynactin subunit 2)
- Map2k1 (mitogen activated protein kinase kinase 1)
- Rab17 (RAB17, member RAS oncogene family)
- Opn3 (opsin 3)
- Bloc1s6 (biogenesis of lysosomal organelles complex 1 subunit 6)
- Mlph (melanophilin)
- Dctn1 (dynactin subunit 1)
- Bloc1s5 (biogenesis of lysosomal organelles complex 1 subunit 5)
- Rab11a (RAB11a, member RAS oncogene family)
- Mreg (melanoregulin)

GO term: pigment granule localization
Any process in which a pigment granule is transported to, and/or maintained in, a specific location within the cell.
Identifier: GO:0051875
Synonyms: pigment granule localisation
Parent terms: is a vesicle localization; part of cellular pigmentation
Child terms with annotated genes: melanosome localization (19); pigment granule transport (16); establishment of pigment granule localization (16)
